Organism: Caenorhabditis elegans
Source: Alliance of Genome Resources curated wild-type expression

Genes expressed here (1):
- sem-2 (Transcription factor sem-2): (Nematoda Life Stage, in situ reporter) PMID:21307099

Structure: M.vlpaapp nucleus
nucleus of pedigree M.vlpaapp
Identifier: WBbt:0002216
Parent terms: is a continuant; is a nucleus; is a Nucleus; part of M.vlpaapp
